Organism: Homo sapiens
Source: miEAA, NPInter mature

microRNAs (1):
hsa-miR-744-3p

microRNA set: SNAPC4
